Organism: Homo sapiens
Source: Enrichr library Rare Diseases AutoRIF ARCHS4 Predictions
Set type: genes associated with a disease
Resource: https://amp.pharm.mssm.edu/geneshot/

Genes (200):
ADRA2C, AGAP3, AHCY, AKT1S1, ALDH4A1, AP3D1, APOA5, ASGR2, ATAD3A, ATP5MC2, ATP5MF, ATP6V0C, AURKAIP1, B4GALT2, BAG6, BCORL1, C8A, C8B, CAMSAP3, CDC34, CDK16, CENPB, CENPV, CHCHD2, CHD4,
CIZ1, CLUH, CNOT3, COX5A, COX5B, COX6B1, COX7C, COX8A, CTDNEP1, CTU1, CTXN1, CYC1, CYP2C8, DAZAP1, DBNDD1, DCXR, DDX54, DHCR7, DYNLL2, ECI1, EDF1, EEF2, EIF3B, EIF3K, ELOB,
F12, F2, F7, F9, FAM171A2, FAU, FBL, FBRSL1, FBXL19, FGL1, GADD45GIP1, GNAS, GNB1, GNB2, GSK3A, GTF3C1, HCFC1, HDGF, HNRNPUL1, HP, IRAK1, ISOC2, ITIH1, ITIH3, ITIH4,
KHSRP, KPNB1, LONP1, LRP3, LSM14B, LSS, MAP2K2, MAT1A, MAZ, MBL2, MLLT1, MRPL41, MRPS34, MTA1, MZT2B, NAA10, NDUFB11, NDUFS5, NDUFS6, NELFB, NME2, NMT1, NR2F6, NT5DC2, ORM1,
ORM2, PC, PDAP1, PHB2, PIK3R2, POR, PPDPF, PPP1R14B, PRKACA, PROC, PRPF19, PSMD8, PTBP1, PTMS, PTOV1, PTPA, RAC3, RANBP1, RNF187, RNF40, RPL10, RPL10A, RPL11, RPL12, RPL13,
RPL13A, RPL14, RPL17, RPL18, RPL22, RPL23AP42, RPL26, RPL27, RPL28, RPL30, RPL32, RPL35, RPL35A, RPL36, RPL36A, RPL37, RPL37A, RPL38, RPL7A, RPL8, RPLP2, RPS10, RPS11, RPS13, RPS15,
RPS15A, RPS17, RPS18, RPS2, RPS20, RPS23, RPS24, RPS25, RPS29, RPS4X, RPS5, RPS7, RPS7P13, RPS9, RPSA, SCYL1, SENP3, SERPINF2, SEZ6L2, SLC25A10, SLC2A4RG, SMARCA4, SMARCD1, SMARCD2, SPINDOC,
SRM, SSRP1, STRN4, TKT, TRAP1, TRIM28, TRIP6, TUFM, TXNL4A, U2AF2, UBA1, UBA52, UBE2M, UBE2O, UBE2S, UBQLN4, UPF1, UQCRH, VARS1, ZMYND19, ZNF428, ZNF598, ZNF768, ZNF777, ZNF787

Set: X-linked mental retardation and macro-orchidism
